Organism: Mus musculus
Source: Enrichr library MGI Mammalian Phenotype Level 4 2024
Set type: genes associated with a phenotype
Resource: http://www.informatics.jax.org/

Genes (16):
Sh3pxd2a, Dlx2, Polb, Adcy9, Nsun2, Actn4, Six1, Traf6, H13, Nxn, Adamts3, Psph, Dlx1, Hoxa2, Pax8, MORC2

Gene set: Absent Stapedial Artery MP:0004666
